age related macular degeneration 3
Homo sapiens, Rat Genome Database disease ontology annotations

Identifier: DOID:9007916
Synonyms: ARMD3
Parent terms: is a age related macular degeneration
Evidence codes: EXP inferred from experiment; IAGP association of genotype and phenotype

Genes annotated directly (1):
- FBLN5 (fibulin 5): EXP from CTD; IAGP from ClinVar; IAGP from OMIM; 6 more
